Relations of Homo sapiens SHLD2 in MSigDB transcription factor motif sets, through Pathway Commons

SHLD2 has its expression controlled by DDIT3.